# Glutaric acidemia type II

Organism: Homo sapiens
Source: Enrichr library Rare Diseases GeneRIF Gene Lists
Set type: genes associated with a disease
Resource: https://www.ncbi.nlm.nih.gov/gene/about-generif

Genes (12):
- ABHD5 (abhydrolase domain containing 5, lysophosphatidic acid acyltransferase)
- CPT2 (carnitine palmitoyltransferase 2)
- ETFA (electron transfer flavoprotein subunit alpha)
- ETFB (electron transfer flavoprotein subunit beta)
- ETFDH (electron transfer flavoprotein dehydrogenase)
- FLAD1 (flavin adenine dinucleotide synthetase 1)
- L2HGDH (L-2-hydroxyglutarate dehydrogenase)
- PNPLA2 (patatin like domain 2, triacylglycerol lipase)
- SLC22A5 (solute carrier family 22 member 5)
- SLC52A1 (solute carrier family 52 member 1)
- SLC52A2 (solute carrier family 52 member 2)
- SLC52A3 (solute carrier family 52 member 3)
